Organism: Mus musculus
Source: Enrichr library MGI Mammalian Phenotype Level 4 2024
Set type: genes associated with a phenotype
Resource: http://www.informatics.jax.org/

Genes (65):
Col18a1 Opa1 Lpp Hmcn1 Sox2 Smoc1 Cidec Dnase1l2 Prdm5 Spin1 Nbas Syt8 Fbn2 Dbnl Egln3 Cant1 Stx5a Rxfp2 Plxna4 Pard3 GULOP Dnm1l Slc7a11 Pepd Etfb
Tfap2b Rab3gap2 Tmeff2 Arl2bp Pitx2 Gdf6 Bmpr1b Zfp329 Pax2 Ginm1 Zbtb16 Zfp503 Sptlc3 Lmna Egr1 Foxd2 Mettl23 Rabgap1 Bmp4 Col1a2 Sra1 Mapkapk2 Bach2 Pde6b Nos1ap
Fkrp Aif1 Ap1g1 Sh3rf1 Rxra Rcc2 Nub1 Cluh Ints15 Ipo8 Fam161a ZNF117 Ppfia2 Nxn Sesn1

Gene set: Abnormal Optic Disk Morphology MP:0008259
